Organism: Homo sapiens
Source: Alliance of Genome Resources disease annotations
Evidence codes: IAGP association of genotype and phenotype

Associated genes (1):
- CYBA (cytochrome b-245 alpha chain): implicated, IAGP PMID:18422995

Further genes annotated to more specific terms (23):
WDFY3, TLR5, STAT6, WDFY4, ZNF341, NCF1C, NSMAF, NCF4, IL6R, NCF1, RAG2, STAT3, TLR9, LYST, CYBB, IFNG, IL6ST, RAG1, NCF2, DOCK8, TYK2, CYBC1, NCF1B

Disease: phagocyte bactericidal dysfunction
A primary immunodeficiency disease where phagocytes have a diminished ability to fight bacterial infection.
Identifier: DOID:3262
Synonyms: phagocyte bactericidal dysfunctions; phagocytic dysfunction
Parent terms: is a primary immunodeficiency disease; is a leukocyte disease
Child terms with annotated genes: hyper IgE syndrome (7); immunodeficiency 34 (1); Chediak-Higashi syndrome (4); chronic granulomatous disease (13)
